Structure: larval LL1 motor neuron
Species: Drosophila melanogaster
Database: Alliance of Genome Resources curated wild-type expression
Description: Larval motor neuron that innervates the lateral longitudinal muscle 1 via type Ib synapses (Landgraf et al., 1997; Hoang and Chiba, 2001; Meng et al., 2019). It is the last-born U neuron, developing from the sixth ganglion mother cell that differentiates from neuroblast NB7-1 (Seroka et al., 2020). It has a monopolar morphology and its dendrites remain ipsilateral (Seroka and Doe, 2019; Meng et al., 2019).
Identifier: FBbt:00110234
Synonyms: MN-LL1 neuron; MN4-Ib; U5 motor neuron; U5 neuron
Parent terms: is a U neuron; is a type Ib motor neuron; is a larval internal muscle motor neuron
Child terms with annotated genes: larval A1-7-innervating LL1 motor neuron (1)

Genes expressed here (6):
- cas (castor): (embryonic stage 16, immunohistochemistry) PMID:22219354
- Cph (Chronophage): (embryonic stage, in situ reporter) PMID:36069896
- eve (even skipped): (embryonic stage 16, immunohistochemistry) PMID:22219354
- grn (grain): (embryonic stage 13, in situ reporter) PMID:16540509; (embryonic stage 12, in situ reporter) PMID:16540509; 1 more
- run (runt): (embryonic stage 16, immunohistochemistry) PMID:22219354
- tj (traffic jam): (embryonic stage 13, in situ reporter) PMID:31641138; (first instar larval stage, in situ reporter) PMID:31641138; 11 more
